GO term: homotypic cell-cell adhesion
Species: Xenopus tropicalis
Database: Gene Ontology annotations
Description: The attachment of a cell to a second cell of the identical type via adhesion molecules.
Identifier: GO:0034109
Parent terms: is a cell-cell adhesion
Child terms with annotated genes: platelet aggregation (7)
Aspect: biological process
Evidence codes: IBA biological aspect of ancestor

Genes annotated directly (2):
- cd99 (CD99 molecule (Xg blood group)): involved in, IBA
- cxadr (CXADR, Ig-like cell adhesion molecule): involved in, IBA

Further genes annotated to more specific terms (7):
fgl1b, fgl1a, fgg, fermt3, fgb, itgb3, fga
